Malignant neoplasm of penis
Homo sapiens, DisGeNET, all sources

UMLS: C0153601
Class: Neoplastic Process

Score 0.3 or more (4):
- TP53 (tumor protein p53)
- PIK3CA (phosphatidylinositol-4,5-bisphosphate 3-kinase catalytic subunit alpha)
- HRAS (HRas proto-oncogene, GTPase)
- KRAS (KRas proto-oncogene, GTPase)

Score below 0.1, mostly text-mined (35):
CDKN2A, EGFR, AKT1, PIK3CB, PIK3CD, PIK3CG, SMUG1, H3P10, ANXA1, BIRC5, KLK3, AR, CASP8, CSN1S1, DNMT3B, EGF, FAT1, GPS1, MGMT, PTHLH, RPS29, SOX9, TRBV20OR9-2, THBS1, TLR4,
TYMS, DYNLL1, TNFSF10, RASSF2, RASSF1, CADM1, AGO2, CD274, CEACAM19, MIR204
